GO term: oligopeptide transport
Species: Caenorhabditis elegans
Database: Gene Ontology annotations
Description: The directed movement of oligopeptides into, out of or within a cell, or between cells, by means of some agent such as a transporter or pore. Oligopeptides are molecules that contain a small number (2 to 20) of amino-acid residues connected by peptide linkages.
Identifier: GO:0006857
Parent terms: is a peptide transport; is a nitrogen compound transport
Child terms with annotated genes: oligopeptide transmembrane transport (3); dipeptide transport (3)
Aspect: biological process
Evidence codes: IEA electronic annotation

Genes annotated directly (3):
- pept-1 (Peptide transporter family 1): involved in, IEA
- pept-2 (Peptide transporter family 2): involved in, IEA
- pept-3 (Peptide transporter 3): involved in, IEA
